Phenotype: resistance to chemicals: increased (vanillin)
Species: Saccharomyces cerevisiae S288C
Database: Saccharomyces Genome Database phenotype annotations
Parent terms: is a resistance to chemicals: increased

Genes whose perturbation gives this phenotype (24):
- BMT6 (25S rRNA (uracil2843-N3)-methyltransferase): null, systematic mutation set, vanillin tolerant relative to wt PMID:36528179
- CUZ1 (Cuz1p): null, systematic mutation set, vanillin tolerant relative to wt PMID:36528179
- DPA10 (Dpa10p): null, systematic mutation set, vanillin tolerant relative to wt PMID:36528179
- IPK1 (inositol pentakisphosphate 2-kinase): null, classical genetics, vanillin resistant PMID:36528179; null, systematic mutation set, vanillin tolerant relative to wt PMID:36528179
- LAM1 (Lam1p): null, classical genetics, vanillin resistant PMID:36528179; null, systematic mutation set, vanillin tolerant relative to wt PMID:36528179
- LAM4 (Lam4p): null, classical genetics, vanillin resistant PMID:36528179; null, systematic mutation set, vanillin tolerant relative to wt PMID:36528179
- MND2 (Mnd2p): null, systematic mutation set, vanillin tolerant relative to wt PMID:36528179
- MRI1 (S-methyl-5-thioribose-1-phosphate isomerase MRI1): null, systematic mutation set, vanillin tolerant relative to wt PMID:36528179
- OMA1 (metalloendopeptidase): null, classical genetics PMID:27325672
- PHO2 (Pho2p): null, classical genetics, vanillin resistant PMID:36528179; null, systematic mutation set, vanillin tolerant relative to wt PMID:36528179
- PHO4 (phosphate-sensing transcription factor PHO4): null, classical genetics, CRISPR/Cas9 knockout strains are vanillin resistant PMID:36528179; null, classical genetics, vanillin resistant PMID:36528179; null, systematic mutation set, vanillin tolerant relative to wt PMID:36528179
- PHO81 (Pho81p): null, classical genetics, vanillin resistant PMID:36528179; null, systematic mutation set, vanillin tolerant relative to wt PMID:36528179
- PHO84 (phosphate transporter PHO84): null, classical genetics, vanillin resistant PMID:36528179; null, systematic mutation set, vanillin tolerant relative to wt PMID:36528179
- SAP1 (putative AAA family ATPase SAP1): null, classical genetics PMID:40624440
- SAP30 (Sap30p): null, systematic mutation set, vanillin tolerant relative to wt PMID:36528179
- SGF29 (Sgf29p): null, systematic mutation set, vanillin tolerant relative to wt PMID:36528179
- SIP3 (Sip3p): null, classical genetics, CRISPR/Cas9 knockout strains are vanillin resistant PMID:36528179; null, classical genetics, vanillin resistant PMID:36528179; null, systematic mutation set, vanillin tolerant relative to wt PMID:36528179
- SNG1 (Sng1p): null, systematic mutation set, vanillin tolerant relative to wt PMID:36528179
- SPL2 (Spl2p): null, classical genetics, CRISPR/Cas9 knockout strains are vanillin resistant PMID:36528179; null, systematic mutation set, vanillin tolerant relative to wt PMID:36528179
- TRK2 (Trk2p): null, systematic mutation set, vanillin tolerant relative to wt PMID:36528179
- YCL046W: null, systematic mutation set, vanillin tolerant relative to wt PMID:36528179
- YML122C (uncharacterized protein): null, systematic mutation set, vanillin tolerant relative to wt PMID:36528179
- YRR1 (Yrr1p): null, classical genetics, increased vanillin resistance relative to wt; first identified as an InDel containing gene in a vani PMID:28360888; null, classical genetics, increased vanillin resistance, faster growth rate and increased specific vanillin consumption rate r PMID:28360888; null, classical genetics, CRISPR/Cas9 knockout strains are vanillin resistant PMID:36528179; 6 more
- YSP2 (Ysp2p): null, classical genetics, vanillin resistant PMID:36528179; null, systematic mutation set, vanillin tolerant relative to wt PMID:36528179
